SUGP1
Homo sapiens, miEAA, miRTarBase mature

microRNAs (43):
hsa-miR-6506-5p, hsa-miR-6744-3p, hsa-miR-520c-3p, hsa-miR-372-5p, hsa-miR-302a-3p, hsa-miR-1-3p, hsa-miR-3973, hsa-miR-17-5p, hsa-miR-92a-3p, hsa-miR-93-5p, hsa-miR-526b-3p, hsa-miR-520a-3p, hsa-miR-302e, hsa-miR-6744-5p, hsa-miR-520d-3p, hsa-miR-373-3p, hsa-miR-520g-3p, hsa-miR-106a-5p, hsa-miR-4707-3p, hsa-miR-519d-3p, hsa-miR-302b-3p, hsa-miR-212-5p, hsa-miR-373-5p, hsa-miR-20a-5p, hsa-miR-520h,
hsa-miR-619-5p, hsa-miR-106b-5p, hsa-miR-5187-5p, hsa-miR-616-5p, hsa-miR-512-3p, hsa-miR-4757-5p, hsa-miR-302d-3p, hsa-miR-6878-3p, hsa-miR-5589-5p, hsa-miR-20b-5p, hsa-miR-520b-3p, hsa-miR-371b-5p, hsa-miR-371a-5p, hsa-miR-302c-3p, hsa-miR-4731-5p, hsa-miR-520e-3p, hsa-miR-372-3p, hsa-miR-6728-5p
